# integral component of peroxisomal membrane

Organism: Homo sapiens
Source: Harmonizome dataset GO Cellular Component Annotations 2015
Set type: cellular component

The component of the peroxisomal membrane consisting of gene products and protein complexes that have some part that penetrates at least one leaflet of the membrane bilayer. This component includes gene products that are buried in the bilayer with no exposure outside the bilayer. (Gene Ontology, GO_0005779)

Genes (14):
- ABCD1 (ATP binding cassette subfamily D member 1)
- FIS1 (fission, mitochondrial 1)
- PEX10 (peroxisomal biogenesis factor 10)
- PEX11A (peroxisomal biogenesis factor 11 alpha)
- PEX11B (peroxisomal biogenesis factor 11 beta)
- PEX11G (peroxisomal biogenesis factor 11 gamma)
- PEX12 (peroxisomal biogenesis factor 12)
- PEX13 (peroxisomal biogenesis factor 13)
- PEX16 (peroxisomal biogenesis factor 16)
- PEX2 (peroxisomal biogenesis factor 2)
- PEX26 (peroxisomal biogenesis factor 26)
- PEX3 (peroxisomal biogenesis factor 3)
- SLC25A17 (solute carrier family 25 member 17)
- SLC27A2 (solute carrier family 27 member 2)

Link: http://amigo.geneontology.org/amigo/term/GO:0005779
